# Childhood Epithelioid Hemangioendothelioma

Organism: Homo sapiens
Source: Harmonizome dataset DisGeNET Gene-Disease Associations
Set type: disease
Association: gene-disease associations curated from genetic association studies
Measurement: genetic association by data aggregation from genome-wide association and other genetic association studies

Genes (26):
- FLI1 (Fli-1 proto-oncogene, ETS transcription factor)
- PGF (placental growth factor)
- CIC (capicua transcriptional repressor)
- TP53 (tumor protein p53)
- ETV4 (ETS variant transcription factor 4)
- YAP1 (Yes1 associated transcriptional regulator)
- PHF1 (PHD finger protein 1)
- SST (somatostatin)
- WWTR1 (WW domain containing transcription regulator 1)
- INTU (inturned planar cell polarity protein)
- CAMTA1 (calmodulin binding transcription activator 1)
- ERG (ETS transcription factor ERG)
- FLII (FLII actin remodeling protein)
- ROS1 (ROS proto-oncogene 1, receptor tyrosine kinase)
- MDM2 (MDM2 proto-oncogene)
- PECAM1 (platelet and endothelial cell adhesion molecule 1)
- VEGFA (vascular endothelial growth factor A)
- FLT4 (fms related receptor tyrosine kinase 4)
- MYC (MYC proto-oncogene, bHLH transcription factor)
- FOSB (FosB proto-oncogene, AP-1 transcription factor subunit)
- SMUG1 (single-strand-selective monofunctional uracil-DNA glycosylase 1)
- CD34 (CD34 molecule)
- TFE3 (transcription factor binding to IGHM enhancer 3)
- KDR (kinase insert domain receptor)
- CAV1 (caveolin 1)
- NR6A1 (nuclear receptor subfamily 6 group A member 1)

Link: https://www.disgenet.org/browser/0/1/0/C3899665
